Organism: Homo sapiens
Source: Gene Ontology annotations
Aspect: molecular function
Evidence codes: IBA biological aspect of ancestor; IDA direct assay; IEA electronic annotation

Genes annotated directly (2):
- DZIP1 (DAZ interacting zinc finger protein 1): enables, IDA PMID:27979967; IBA; IEA
- IQCB1 (IQ motif containing B1): enables, IDA (has input BBS5; has input BBS2) PMID:25552655

GO term: BBSome binding
Binding to a BBSome complex.
Identifier: GO:0062063
Parent terms: is a protein-containing complex binding
